microRNA set: Macrod2
Species: Mus musculus
Database: miEAA, miRTarBase mature

microRNAs (1):
mmu-miR-149-5p
